Disease: progressive familial intrahepatic cholestasis
Species: Mus musculus
Database: Alliance of Genome Resources disease annotations
Description: An intrahepatic cholestasis characterized by early onset of chronic unremitting cholestasis of hepatocellular origin that progresses to hepatic fibrosis, cirrhosis, and end-stage liver disease before adulthood.
Identifier: DOID:0070221
Synonyms: PFIC
Parent terms: is a intrahepatic cholestasis; is a genetic disease
Child terms with annotated genes: progressive familial intrahepatic cholestasis 2 (1); progressive familial intrahepatic cholestasis 3 (1); progressive familial intrahepatic cholestasis 4 (1); progressive familial intrahepatic cholestasis 5 (1); progressive familial intrahepatic cholestasis 1 (1)
Evidence codes: IEA electronic annotation

Associated genes (16):
- Atp10a (ATPase, class V, type 10A): implicated via orthology, IEA based on DNF2 (Sce)
- Atp10b (ATPase, class V, type 10B): implicated via orthology, IEA based on DNF2 (Sce)
- Atp10d (ATPase, class V, type 10D): implicated via orthology, IEA based on DNF2 (Sce)
- Atp8b1 (ATPase, class I, type 8B, member 1): implicated via orthology, IEA based on DNF2 (Sce)
- Atp8b2 (ATPase, class I, type 8B, member 2): implicated via orthology, IEA based on DNF2 (Sce)
- Atp8b3 (ATPase, class I, type 8B, member 3): implicated via orthology, IEA based on DNF2 (Sce)
- Atp8b4 (ATPase, class I, type 8B, member 4): implicated via orthology, IEA based on DNF2 (Sce)
- Atp8b5 (ATPase, class I, type 8B, member 5): implicated via orthology, IEA based on DNF2 (Sce)
- Kif12 (kinesin family member 12): implicated via orthology, IEA based on KIF12 (Hsa)
- Myo5b (myosin VB): implicated via orthology, IEA based on MYO5B (Hsa)
- Pskh1 (protein serine kinase H1): implicated via orthology, IEA based on PSKH1 (Hsa)
- Sema7a (sema domain, immunoglobulin domain (Ig), and GPI membrane anchor, (semaphorin) 7A): implicated via orthology, IEA based on SEMA7A (Hsa)
- Slc51a (solute carrier family 51, alpha subunit): implicated via orthology, IEA based on SLC51A (Hsa)
- Usp53 (ubiquitin specific peptidase 53): implicated via orthology, IEA based on USP53 (Hsa)
- Vps33b (vacuolar protein sorting 33B): implicated via orthology, IEA based on VPS33B (Hsa)
- Zfyve19 (zinc finger, FYVE domain containing 19): implicated via orthology, IEA based on ZFYVE19 (Hsa)

Further genes annotated to more specific terms (4):
Nr1h4 Abcb11 Abcb4 Tjp2
